Organism: Bos taurus
Source: Gene Ontology annotations
Aspect: cellular component
Evidence codes: IBA biological aspect of ancestor; IEA electronic annotation

Genes annotated directly (2):
- SNX1 (sorting nexin 1): part of, IBA; IEA
- SNX2 (sorting nexin 2): part of, IBA; IEA

GO term: retromer, tubulation complex
The dimeric subcomplex of the retromer, believed to be peripherally associated with the membrane. This dimeric complex is responsible for remodeling endosomal membranes to form a tube-structure to which cargo molecules are selected for recycling. The budding yeast complex comprises Vps5p and Vps17p, and may contain multiple copies of a Vps5p/Vps17p dimer. The mammalian complex contains SNX1 or SNX2 dimerized with SNX5 or SNX6.
Identifier: GO:0030905
Synonyms: heterodimeric membrane-deforming retromer subcomplex; retromer complex, outer shell; SNX-BAR dimer
Parent terms: is a membrane protein complex; part of retromer complex
